Fetal Development-L2-Eye-Bipolar Cells
Homo sapiens, Enrichr library Azimuth 2023

Set type: marker genes of a cell type
Resource: https://azimuth.hubmapconsortium.org/

Genes (9):
CA10, FSTL5, SLC1A7, TAFA4, TRPC7, VSX2, ZNF385B, ZNF804B, ZPBP
